# glucagon secretion

Organism: Mus musculus
Source: Gene Ontology annotations
Aspect: biological process
Evidence codes: IMP mutant phenotype

The regulated release of glucagon from secretory granules in the A (alpha) cells of the pancreas (islets of Langerhans).

Genes annotated directly (1):
- Il6 (interleukin 6): involved in, IMP PMID:18719127

Identifier: GO:0070091
Parent terms: is a peptide hormone secretion
